# Sertoli-Leydig cell tumor

Organism: Danio rerio
Source: Alliance of Genome Resources disease annotations
Evidence codes: IEA electronic annotation

A sex cord-gonadal stromal tumor characterized by variable proportions of Sertoli cells, Leydig cells, primitive gonadal stroma and/or heterologous elements located in the ovaries and testicles.

Associated genes (1):
- inha (inhibin subunit alpha): marker via orthology, IEA based on INHA (Hsa)

Identifier: DOID:2997
Synonyms: androblastoma; Androblastomas; Arrhenoblastoma; Sertoli-Leydig cell tumors
Parent terms: is a sex cord-gonadal stromal tumor
